aggregation of unicellular organisms
Dictyostelium discoideum, Gene Ontology annotations

The clustering together of unicellular organisms in suspension form aggregates.

Identifier: GO:0098630
Synonyms: aggregation of single cell organisms
Parent terms: is a cell aggregation
Aspect: biological process
Evidence codes: IMP mutant phenotype

Genes annotated directly (1):
- pdkA (PDK1 family protein kinase): involved in, IMP PMID:20200230
